Organism: Homo sapiens
Source: ChEA3 tissue library, endocrine glands
Content: genes co-expressed with the factor in samples of this tissue

Co-expressed genes (300):
PTGER4P2, POTEB, PSMD8P1, PRSS59P, RP11-126O22.9, IPPKP1, SP3P, U66059.29, RP1-56K13.6, RP11-748L13.7, RP11-813P10.2, RP11-550C4.4, CCR12P, FABP5P1, RP11-748L13.2, AC004980.8, OR1K1, MTND4P5, MTND1P27, OR7E104P, RP11-417J1.3, RPS20P5, PRR25, RP4-603I14.3, OR5F1,
TEDDM2P, CTD-3107M8.1, RP11-83M16.1, RP11-169K17.2, CBX1P3, RP4-654H19.2, DRD5, BTF3L4P4, LLNLR-271C9.1, RPL37P1, RP11-777B9.4, CTD-2528L19.3, KRTAP10-6, CIR1P1, MIX23P1, RP11-368J22.2, RP11-404P21.8, GABRB1, RPL35AP32, AC133141.1, OR52N4, SPCS2P1, RP11-453D16.2, CBX1P1, PPIAP27,
RPL17P26, CH17-8C20.5, RP11-380G5.3, RP11-365H23.1, AC108448.2, EIF4BP8, SAGE4P, SNRPGP10, TMEM270, RP11-49G2.4, RP11-486O13.3, RP11-401N16.2, TXNDC2, CALHM5, RNASE13, RPSAP66, CFL1P6, DQX1, RP11-432F4.2, HNRNPA1P65, NTSR1, RP11-167N24.3, ADH5P4, RP11-8P13.1, RP11-172F4.2,
RHBDF1P1, RPL12P15, OSTCP1, RP4-725G10.3, NIFKP3, RPL37AP1, RPS18P6, BOLA2P2, RP11-752P2.2, ADAM8, RPS27AP2, RAD23BP1, GS1-21A4.2, BOLA3P3, MTND4P4, ARX, AC004129.9, CTD-2515H24.1, AGGF1P8, RP1-140K8.2, TSGA10IP, RPL17P25, GPR63, TSSK6, SPDYE19P,
SYCE2, PPIAP23, RPGR, ZNF92, CTB-31N19.4, RPL36AP29, CYP2AB1P, RDH14, RP11-298C3.2, MATN4, MUCL1, AC080125.1, RPS3AP43, RP11-629F19.1, RPL7AP3, PABIR1, ALMS1P1, MYL12BP1, PI3, MEX3A, SAMM50, PFN4, SMIM12, RP11-20I20.1, CNGA4,
PGM2, AC109829.2, NUP210L, GXYLT1P5, RP4-781L3.1, LRRC71, RPL5P14, HNRNPA3P7, TTLL2, RP11-342F17.2, RPL35P4, AF121897.4, VWA3B, EYS, RP11-318A15.7, CDC7, ZNF426, RTN4IP1, WASHC2FP, SYT3, RP11-510M2.7, GNPDA2, RP11-520H14.1, RP11-21G15.1, HENMT1,
AC138517.6, NPM1P31, PMCHL1, RP11-221H10.2, AC008810.1, AL135745.1, RPL37AP8, RP11-8J23.1, NXNL1, LAMTOR3P2, BLK, RP11-390F4.2, ANXA8, RP11-364M6.1, JPH4, RP11-305L7.5, OR7A17, RP11-603J24.7, OTOG, DNAJC19P1, CTD-2207O23.10, RPS3AP14, DYNLT4, PFN1P11, RP11-70F11.2,
SPDYE9, RP11-398J16.1, EXO5, NFE2L3P1, NXPE4, WASHC2EP, RP11-379B18.1, RPL6P8, RPL21P42, PDSS1, TRIM27, GATA4, RAET1E, SNAPC5, MLC1, GDPD2, RP11-2C24.9, FAM241B, IL17RB, UBE2J2, SAC3D1, FAM169BP, MYO16, YWHAZP3, RP11-407P18.1,
SOX8, RP11-728C8.1, TLCD5, RNF25, EID2B, ASB10, RP11-438L7.3, RPS11P6, FOXH1, CCDC82, CTC-329H14.1, RPL35P2, UBE2V1P2, PRDM14, CARM1LP, TTC41P, SNX24, MAP1A, CTD-3214H19.12, OR8S1, VDAC1P4, KRT18P60, RPL5P32, USP45, SNAI2,
RP11-360D2.2, RP11-262D11.2, CORO2B, RP11-165H4.2, CD79A, ACP3, AC009302.2, RPL9P18, RP11-126D17.1, DCP1B, GAPDHP24, MND1, HNRNPA1P56, RNF223, CFL1P4, SRD5A2, CELA2A, WRAP73, ZNF581, AC073551.1, CTC-444N24.9, RP11-158C21.2, CPHL1P, C8orf58, CTD-2302E22.1,
AC010412.1, AC022405.1, SEMA5A, VWDE, SLC35E1P1, AC092106.1, RP11-203I2.2, NUBP1, RPSAP46, ARF5, CLDN10, RP11-219G10.1, VWC2L, RSBN1, LACTB2, RPS19P1, PIANP, RP11-849F2.10, RP3-347M6.1, RP11-24M17.3, IL3RA, AC107982.4, ANKRD13C-DT, PCDHGA1, HTR7P1,
REXO1L6P, RP11-83M16.3, KATNAL1, RPL37P15, CTD-3105H18.14, ACTG2, RP11-400K9.1, SERPINB4, LRRC17, SETMAR, MEIS2, RP11-269M20.1, LINC01347, NEDD1, SC22CB-1E7.1, TNPO3, TSPAN6, SRPRB, CFAP52, RP11-111H13.1, PEMT, ZMAT5, GLB1L3, RP11-20O24.4, INAFM1

Transcription factor: TWIST2 (twist family bHLH transcription factor 2)
